Disease: alcoholic psychosis
Species: Caenorhabditis elegans
Database: Alliance of Genome Resources disease annotations
Description: An alcohol-induced mental disorder involving prominent hallucinations and delusions occurring during or shortly after acute alcohol intoxication or withdrawal.
Identifier: DOID:252
Synonyms: alcoholic psychoses
Parent terms: is a alcohol-induced mental disorder
Evidence codes: IEA electronic annotation

Associated genes (1):
- ser-1 (G-protein coupled receptors family 1 profile domain-containing protein): implicated via orthology, IEA based on HTR2A (Hsa)
